Organism: Drosophila melanogaster
Source: Alliance of Genome Resources disease annotations
Evidence codes: IEA electronic annotation

Associated genes (1):
- Rab27 (Rab27): implicated via orthology, IEA based on RAB27A (Hsa)

Further genes annotated to more specific terms (15):
CG3376 didum Elp1 Ent1 Npc1a Npc1b Npc2a Npc2b Npc2c Npc2d Npc2g Npc2h Rop roq unc-13-4A

Disease: non-Langerhans-cell histiocytosis
A histiocytosis that is characterized by the accumulation of histiocytes that do not meet the phenotypic criteria for the diagnosis of Langerhans cells.
Identifier: DOID:4330
Synonyms: Xanthoma Disseminatum
Parent terms: is a histiocytosis
Child terms with annotated genes: hemophagocytic lymphohistiocytosis (6); Niemann-Pick disease (9); Sinus Histiocytosis (1)
